Organism: Mus musculus
Source: Alliance of Genome Resources curated wild-type expression
Aspect: anatomical structure

Genes expressed here (8):
- Actc1 (actin, alpha, cardiac muscle 1): (TS14, RNA in situ) PMID:15366018
- Hoxb4 (homeobox B4): (TS17, immunohistochemistry) PMID:12736215; (TS17, RNA in situ) PMID:12736215
- Hoxb8 (homeobox B8): (TS15, RNA in situ) PMID:11311170
- Hoxb9 (homeobox B9): (TS15, RNA in situ) PMID:11959827
- Hoxc8 (homeobox C8): (TS15, RNA in situ) PMID:11311170; (TS14, RNA in situ) PMID:7915631
- Hoxd8 (homeobox D8): (TS15, RNA in situ) PMID:11311170
- Itga4 (integrin alpha 4): (TS14, RNA in situ) PMID:15366018
- Pax1 (paired box 1): (TS15, RNA in situ) PMID:7915533

Further genes annotated to more specific terms (1):
- Myf6 (myogenic factor 6)

Structure: somite 13
Identifier: EMAPA:16317
Parent terms: is a trunk somite; part of trunk paraxial mesenchyme
Child terms with annotated genes: somite 13 dermomyotome (1)
